Organism: Homo sapiens
Source: Enrichr library CellMarker 2024
Set type: marker genes of a cell type
Resource: http://bio-bigdata.hrbmu.edu.cn/CellMarker/

Genes (12):
- CCL2 (C-C motif chemokine ligand 2)
- LOX (lysyl oxidase)
- CX3CR1 (C-X3-C motif chemokine receptor 1)
- MARCO (macrophage receptor with collagenous structure)
- SIGLEC1 (sialic acid binding Ig like lectin 1)
- SETMAR (SET and mariner transposase domain methyltransferase)
- CD68 (CD68 molecule)
- CD163 (CD163 molecule)
- PLOD2 (procollagen-lysine,2-oxoglutarate 5-dioxygenase 2)
- TREM2 (triggering receptor expressed on myeloid cells 2)
- IL10 (interleukin 10)
- MRC1 (mannose receptor C-type 1)

Set: Tumor Associated Macrophage (TAM) Breast Human
